Gene list: Bacterial Infection_Peripheral blood mononuclear cell_GSE3026
Species: Homo sapiens
Database: Harmonizome dataset GEO Signatures of Differentially Expressed Genes for Diseases
Study: GSE3026
Link: http://www.ncbi.nlm.nih.gov/geo/query/acc.cgi?acc=GSE3026
Set type: disease perturbation
Association: gene-disease associations by differential expression of gene following disease perturbation
Measurement: gene expression by microarray

Increased expression (300):
MYH9, RPS11, CARS1, MCM3AP, MORC3, ABR, ARHGEF7, ZFC3H1, GANAB, MAN2A1, TRAK1, HMGN2, WDR37, PHF21A, OTUD4, POLR2B, CAMKK2, SREBF2, TASOR, OXSR1, RPS9, SYNGR2, EIF4G2, TUBGCP3, SHOC2,
BECN1, SLC25A46, SSNA1, CSNK1D, EFR3A, ARF3, PTBP1, BRD3, PPIA, MARS1, MOB1A, DDOST, CHD1, YWHAH, TACC1, MAST3, PUM2, MRPL23, TARDBP, MCFD2, MAN2A2, USP12, MYO1F, MLEC, PLCG2,
PDE8A, MCL1, BMS1, CLCN7, RBBP8, UBE2S, ZNHIT1, SLC35A1, PSME4, TIA1, RPLP1, OAZ1, LAMP1, USP7, MADD, MSN, GGCT, SGSH, TBC1D22A, DENND4B, SUGP2, USP33, NDST1, ST14, SLC75A1,
WASHC4, SELPLG, LYPLA2, RNPEP, FH, IFFO1, RNGTT, VIM, CLINT1, RASA1, NAGA, SLC30A1, KLC1, LTA4H, PPM1D, HGS, STAMBP, PITRM1, C6orf120, SRF, UTP3, UBE4B, TRIM58, ZBED1, COX8A,
SNRPA1, MSL3, AP1B1, BICD2, ULK1, RNH1, LSM7, FOXJ2, XPOT, PRKAR1A, SGSM2, LRPPRC, BACH1, CSTF3, SLC9A1, ATP5MC1, CLEC11A, ZMYM2, HMGXB3, RAE1, MARCHF6, RHOA, NCOA3, PIK3CB, HIPK1,
EIF2B2, CAMTA2, GPR107, ACLY, PGAM1, SH3GLB1, TBC1D9, TRAM2, EDEM1, ILF3, XPO6, SERBP1, RPS2, MARCKSL1, GALC, B4GALT3, RYBP, CYBB, ETF1, FTL, RBM5, TOP1P2, SLC3A2, CASC3, TCN2,
ATP6V1B2, KIDINS220, NUDT3, HPCAL1, USP22, MNT, SLC35A3, TXNRD1, NXF1, PSMD2, JMJD1C, ALDOA, PITPNM1, TMSB4X, ACADM, VCP, GIGYF2, CDC16, ACVR1, LYZ, SLC1A4, VPS39, WBP1L, VPS9D1, OGT,
MTMR6, ENTREP3, EZH1, C5, UBE3B, PHKB, MSH6, KBTBD2, PSMA6, NDUFA1, NFX1, SUSD6, ERG28, RERE, PRCC, RAPGEF2, STK10, EMC2, UBE4A, SERTAD2, ROCK1, ACTG1, SEPTIN2, GCDH, ARAP1,
FPGT, DDX5, NBN, PIGA, PRPF8, MAG, DCP2, RCOR1, DGUOK, TRIM23, ELF4, ZMIZ1, POGZ, LBR, DLST, SETD3, PLEKHG3, PSMB4, ESS2, TENT4A, YWHAB, ANKRD17, CTDSP2, SLC7A7, SCRN1,
OSBPL8, SH3BP1, PPM1F, FBP1, SFTPD, MAEA, PPP6C, PSMD5, NMT1, XDH, FASTK, ZZZ3, TKT, PSAP, AP2M1, TUBG1, FOSL2, ARFGAP2, AKAP17A, GMFG, TNFRSF1B, SEC24B, EMP3, TLK2, MSL1,
KRAS, MED13L, PTPRC, IL1A, SAXO6, CBFB, FCHSD2, FCN1, ADIPOR2, PDXDC1, CHMP2A, REEP2, NCSTN, MED7, IGLV1-40, PRM1, XPO1, ANP32A, ARR3, DPYSL2, TAX1BP3, GPAA1, IFI30, ELMO1, SIN3B,
CHD9, TARBP1, DICER1, OCEL1, SNRNP70, ACAA1, ITIH4, REV3L, SLC16A5, LUC7L3, SNRNP200, STXBP1, PLXNC1, GDI1, CLTA, DMBT1, SMARCA4, RUVBL2, TAGLN, PLCB2, R3HDM2, DIAPH1, ATP1A1, MYCBP2, IVNS1ABP

Decreased expression (300):
PPP1R11, SNRPF, MYL12B, MRPS12, DNAJB1, RNF167, SF3A1, KHDRBS1, HLA-F, LSM2, ARRB2, TPT1, FBXO7, EIF4EBP2, PIN1, CUL1, PTMA, CTDNEP1, RPS27, PPP1R7, RAD23A, SNRPB, IST1, RPL36A, CNPPD1,
TRIM27, HLA-A, RPL27A, DAD1, GATD3, PSME1, EEF1A1, WDR82, RPL32, PRPSAP1, TOM1, FAM89B, TAF10, IL2RG, RING1, ESD, DAXX, HBP1, ERGIC3, MFAP1, FYB1, CLPP, ENSA, HMOX2, CNBP,
BUB3, ASCC2, ARAF, MKRN1, WDTC1, CNPY2, MEA1, SSB, ALAS1, PRDX2, RELA, RPS29, URM1, TMEM147, SARS1, IDH3G, C11orf58, SRSF9, ELOC, PPP1CA, DNAJC8, HAX1, CTNNB1, RPS21, KIF21B,
KLHDC3, BLCAP, RAC2, ATP5F1D, PPP2R5E, RPL36AL, ICAM3, NHP2, PSMB9, BABAM2, FKBP1A, GARS1, UBE2L6, U2AF1, BCL7B, PLPBP, HDAC5, MICB, CALCOCO2, SNRPG, COX5B, TGIF1, SRSF3, SDHB, CUL2,
UTP18, CASP4, KRT10, CDC34, GBP2, CITED2, SLC5A6, NAPA, RALY, WIPF2, UBC, JOSD1, CLEC2B, BCAP31, RPL27, NME2, MUTYH, SF3A3, RPL11, CALM1, RPL19, EIF1, EMD, RPL41, VAT1,
PCBP1, COMT, SERPING1, SRRD, FUS, KLHDC10, IER2, VTI1B, ARIH2, PCBP2, NDUFAF3, TSPO2, DEGS1, CCNI, PUF60, PTGES3, IRF9, IFITM2, TNFSF10, SIK2, PPP2R1A, CELA2A, ISLR, FOSL1, PLEK,
B2M, CAPS, PWP1, IFIT1, CD74, CHERP, DPM2, SELENOW, NUBP1, RFC1, FHIT, CD3D, CACNA2D2, IFI16, MAK16, RPS6KB2, PSMD9, GRHPR, NMI, WBP2, SF3B2, BFSP2, ALDOC, TRAF4, CD53,
PSMB7, LSM14A, VDAC3, HMGN4, TMEM59, EIF2S1, TNPO1, IPO7, RPS25, THAP11, TSNAX, RPL8, NDUFS3, INTS10, POLR2L, NACA, ALDH2, HCLS1, CHAF1A, TSR3, CDC37, ELF1, RAC1, MLF2, NCK1,
STAG2, ACTN4, H1-10, CAPZA1, COQ9, RPS28, CYP4B1, HMGA1, ZFP36L2, CD7, TAX1BP1, NR3C1, REEP5, CEBPZ, AP3S1, PTPRA, ANAPC13, CST7, FNTA, UBA2, PSG11, GLO1, YBX1, MAP2K2, EIF4H,
SET, R3HCC1, COX6C, TMEM109, GET1, ALDH9A1, EIF3K, TERF2IP, RPS20, SLC20A1, POLR2I, DCTN2, FAM53B, UCP2, RHEB, UQCRB, METTL18, MRPL49, MT4, DRAP1, SMARCE1, ZNF117, SUB1, ICAM2, CLOCK,
RPL10, WAS, IMMT, SCN4A, UPF3A, PFDN5, CTSC, UQCR11, PA2G4, ANKS1A, MSH3, DDX1, ADRM1, RAD23B, PTPN7, KAT6A, EED, ANKRD46, IGF2, TRA2B, CNOT3, POP4, ARHGDIG, SFN, RPS14,
BPHL, PABPN1, DEAF1, HARS2, GPSM3, UQCRH, RAP1A, IL27RA, IMP4, MPST, RNF126, DEK, ARHGDIB, RPL37A, C5orf15, LPIN1, PAF1, SOD1, PSMB8, TBCC, EMG1, TSC22D4, SPAG7, PEX10, LITAF
